Gene set: mmu-miR-1946a
Species: Mus musculus
Database: Enrichr library TargetScan microRNA 2017
Set type: predicted targets of a microRNA
Resource: http://www.targetscan.org/

Genes (575):
Aak1 Abi2 Abl1 Abtb3 Acot9 Acsbg1 Acvr1b Adcy1 Adgra2 Adgrg6 Adipor1 Adora2a Adprs Agap2 Agap3 Agfg1 Agpat1 Aif1l Akap8l Alg9 ALPP Alx4 Ank1 Ank2 Ank3
Ankdd1a Ankrd11 Ankrd13b Ap1m2 Ap2s1 Appbp2 Aqp2 Aqp7 Arb2a Arhgap26 Arhgap40 Arid3a Arih2 Arl15 Arnt2 Arrb1 Arx Asap1 Asic1 Asphd2 Atmin Atox1 Atp5if1 Atp6v0e2 Atp8a2
Avil Bace1 Bahd1 Baiap2 Bbx Bcam Bcl2 Bcl7a Begain Bicd2 Bicdl1 C11ORF96 C16ORF71 C1ORF226 C22ORF23 C2cd5 C3ORF62 C4ORF19 Cab39l Cacna1d Cacna1i Capn12 Carm1 Cbfa2t3 Ccdc74a
CCDC74B Ccsap Cd84 Cdhr3 Cdk14 Ceacam1 Cebpa Cep164 Cep170b Cerk Chd3 Chit1 Chrm2 Chrna4 Cilp Cirbp Cited4 Ckap4 Cldn11 Clk3 Clybl Cmklr1 Cntfr Cntn2 Commd9
Cops7b Coro2a Coro2b Crhr2 Crispld2 Crtc1 Csgalnact2 Csnk1d Ctdspl Ctps2 CYP4F11 Dbndd2 Dcaf7 Dctn6 Ddr1 Ddt Ddx21 Ddx31 Ddx3x Ddx6 Dele1 Dgat2 Dgke Dgki Cit
Dhx57 Dlg2 Dlx1 Dmrta2 Dnajc27 Dnmbp Dock8 Dpf1 Dpp3 Dusp3 Dvl1 Ebf1 Edar Eef2 Eef2kmt Eeig1 Efna1 Efna2 Elavl3 Elfn2 Eme1 Emsy Enc1 Engase Eno4
Entpd3 Ergic1 Erlin1 Ets1 Ets2 Etv6 Faap20 Faim2 Fam186b Fam219a Fam81a Fbrsl1 Fgf15 Fgf17 Fmn1 Fnbp1 Foxe3 Foxf2 Foxj1 Foxo3 Foxp1 Foxp4 Fxn Rufy3 Fzd3
Galnt15 Gas7 Gata3 Gcgr Gfm2 Gipc2 Gjb3 Gjd3 Glis2 Gna13 Got2 Gpd1 Gpd2 Gpr3 Gprin1 Gpsm1 Grhl3 Grik5 Gsg1l Gskip Gstm2 Gstm5 Gxylt1 H1f10 H2ax
Habp2 Hcn2 Hdhd5 Helz Hes2 Hgs Hic1 Hipk2 Hmgcs2 Hmx2 Hoxc6 Hps6 Hras Hrh3 Hs6st3 Hyal1 Icmt Ier5 Ier5l Igf1r Igfbp5 Igsf21 Ikzf1 Ikzf4 Il17rd
Ints3 Iqsec3 Itga2 Itga6 Itgb3 Itgb8 Itprip Jph3 Jun Kcnk5 Kcnq1 Kcnq4 Kctd21 Kctd4 Khk Kif19a Kif23 Klhl14 Klhl25 Klhl3 Kmt5a Krt4 Krt71 Lbh Ldlrad2
Lef1 Lif Lig4 Lin52 LINC01465 Tbx1 Lmln Lmna Lonrf1 Lpin2 Lrch3 Lrfn1 Lrrc10b Lrrc14 Lrrk1 Luzp1 Maml3 Man2a2 Map1a Map2k3 Map2k7 Map3k2 Map4k4 Map6 Mapk14
Mapk3 Marchf3 Mbd4 Mcat Mcph1 Mcu Mdga1 Med13l Med29 Mef2a Mef2c Meis2 Mgat4a Mical3 Mier2 Mlec Mnt Mobp Mrpl17 Mrtfa Mrtfb Mtdh Mtss1 Mtss2 Muc20
Mxd3 Mxi1 Mxra7 Myo3b Myod1 Mysm1 Nacc1 Nacc2 Naif1 Nalf2 Nav1 Ncam2 Nckap1 Ncs1 Ndel1 Ndst1 Ndufaf8 Nedd4l Neurl1a Nf1 Nfix Ngef Nlgn2 Nolc1 Notch2
Nr5a1 Nrcam Ntng2 Ntrk2 Nucb1 Nudcd2 Nudt3 Nufip1 Nxph3 Ocrl Olig3 Onecut1 Otp Ovol1 P4ha2 Padi1 Pakap Palm Pard3b Parp16 Pax7 Pcyt2 Pde2a Pdgfb Pdzrn3
Peak1 Pet117 Pex11b Phactr2 Phf5a Phldb1 Phox2a Pi4k2a Pik3cd Pitpnb Pitx1 Pla2g12a Plekhb2 Plekho2 Plxnd1 Pnpla7 Podxl Podxl2 Pole3 Pou3f1 Ppara Ppard Ppm1a Ppm1h Ppp1r9b
Prcd Prdm12 Prdm2 Prex1 Mbp Prkar1b Rax Prpsap2 Prr13 Prr3 Prr7 Prss36 Ptpdc1 Ptpn6 Ptprb Ptpro Pum2 R3hdm4 Rab11fip4 Rab8a Rab8b Rad9b Rapgefl1 Rasa3 Rasl10b
Rassf3 Rbbp5 Rcc2 Rgma Rhbdf1 Rhoq Rimkla Rims3 Rnf187 Rnf19a Rpl41 RPS10-NUDT3 Rrbp1 Rspo1 Rtn4rl1 Samd4 Samhd1 Sbds Sc5d Scd1 Scn1b Scn2a Scrt1 Scrt2 Scyl1
Sec14l5 Sec31b Sel1l Selenoi Sema3c Sema3f Sema4c Sema6c Senp1 Septin8 Sertad2 Setd5 Sgip1 Sgk1 Sgms2 Sh3bp5l Sigmar1 Sik3 Sim2 Sirt2 Six3 Ski Slc11a2 Slc12a4 Slc12a5
Slc22a3 Slc25a35 Slc25a42 Slc2a1 Slc38a1 Slc41a2 Slc4a4 Slc8a2 Slco2b1 Slurp1 Sorl1 Sort1 Sox13 Sox6 Sox8 Spatc1 Specc1l Speg Spi1 Spire1 Srcin1 Srd5a3 Srf Srrd Ssbp4
Sstr2 Sstr5 Ssx2ip St7l St8sia2 Stk36 Stx16 Stx6 Stx7 Sulf1 Supt3 Svbp Syk Synpo2 Syt11 Syt7 Tada2b Tafa5 Tbc1d22b Tbc1d24 Tbx2 Tcf12 Tcf4 Tdrd9 Tead1
Tenm2 Tent5b Tet3 Tgfb1 Them6 Tlcd3a Tll2 Tmem154 Tmem185a Tmem192 Tmem200b Tmem201 Tmem221 Tmem240 Tmem242 Tmem259 Tmem51 Tmem94 Tnfrsf13c Tnfsf13 Tnfsfm13 Tnrc18 Tnrc6b Tor1aip2 Trappc10
Trim3 Trim47 Trmt9b Tspan15 Ube2j1 Ube2n Ube2r2 Ube3b Ubn1 Ugt3a1 Ugt3a2 Unc119 Unc5a Ung Upk3a Usf1 Usp12 Vcpip1 Vegfa Vegfb Vgf Vit Vps13d Vps37b Vps39
Vps4b Wbp1l Wdr91 Wnt4 Wwox Xpo7 Xrra1 Ywhag Zbtb12 Zbtb24 Zbtb5 Zbtb7a Zc3h4 Zcchc7 Zdhhc21 Zdhhc7 Zfhx3 Zfp143 Zfp319 Zfp516 Zmiz1 Zmynd8 ZNF469 ZNF747 ZNF831
